Organism: Rattus norvegicus
Source: Rat Genome Database disease ontology annotations
Evidence codes: ISO sequence orthology

Genes annotated directly (1):
- Tmem38b (transmembrane protein 38B): ISO from OMIM; ISO from ClinVar PMID:17611541

Disease: osteogenesis imperfecta type 14
An osteogenesis imperfecta that has material basis in mutation in the TMEM38B gene on chromosome 9q31.
Identifier: DOID:0110343
Synonyms: OI14; OI, type XIV; osteogenesis imperfecta type XIV; TMEM38B-RELATED CONDITION
Parent terms: is a monogenic disease; is a osteogenesis imperfecta
